Organism: Homo sapiens
Source: KEA3, prePPI library
Content: binding partners predicted by PrePPI

Interacting proteins (319):
ABI1 ABL1 ABL2 ACVR1 ACVR1C AKT1 AKT2 AKT3 ALK AMHR2 ANKK1 APP AR ARHGAP42 ATM AURKA AXL BCAR1 BLK BMP2K BMPR1A BMPR1B BMPR2 BMX BRAF
BRSK2 BTK BUB1 CAMK1 CAMK2A CAMK2B CAMK2D CAMK2G CAMK4 CAMKK1 CAMKK2 CASK CCNB1 CCND1 CCND3 CDC42BPG CDK1 CDK11A CDK11B CDK13 CDK14 CDK15 CDK18 CDK2 CDK4
CDK5 CDK5R1 CDK5R2 CDK6 CDK8 CDK9 CDKL1 CHEK1 CHUK CIT CLK2 CLK4 CSF1R CSK CSNK1A1 CSNK1E CSNK2A1 CSNK2A3 CTNNB1 DAPK1 DAPK2 DAPK3 DCLK1 DCLK2 DDR1
DDR2 DMPK DSTYK DYRK1A DYRK1B EGFR EP300 EPHA1 EPHA10 EPHA2 EPHA3 EPHA4 EPHA5 EPHA7 EPHA8 EPHB1 EPHB2 EPHB3 EPHB4 EPHB6 ERBB2 ERBB3 ERBB4 ERN2 FER
FES FGFR1 FGFR2 FGFR3 FGFR4 FGR FLNA FLT1 FLT4 FRS2 FYN FZD1 FZD2 FZD4 FZD5 FZD7 FZD9 GNB1 GNB4 GRB10 GRB14 GRB2 GRB7 GRK2 GRK5
GRK6 GSK3A GSK3B GUCY2D HCK IGF1R ILK INPPL1 INSR INSRR IRAK1 IRS1 ITK JAK1 JAK2 JAK3 KALRN KDM6B KDR KIT LATS2 LCK LCP2 LIMK1 LRRK2
LTK LYN MAK MAP2K1 MAP2K3 MAP2K7 MAP3K1 MAP3K10 MAP3K11 MAP3K2 MAP3K20 MAP3K21 MAP3K3 MAP3K4 MAP3K5 MAP3K7 MAP3K8 MAP4K1 MAP4K3 MAP4K4 MAP4K5 MAPK1 MAPK14 MAPK15 MAPK3
MAPK4 MAPK8 MAPK8IP3 MAPKAPK5 MAST1 MAST2 MAST3 MATK MET MOK MORC3 MST1R MUSK MYLK MYLK2 MYO1E NCK1 NCK2 NEDD4 NLK NPR1 NPR2 NRBP1 NRK NTRK1
NTRK2 NTRK3 NUAK1 OXSR1 PAK1 PAK2 PDGFRA PDGFRB PDPK1 PHKG2 PIK3R1 PIK3R3 PKMYT1 PKN1 PKN2 PLK1 PLK2 PLK3 PLS3 PRAG1 PRKAA1 PRKAA2 PRKACA PRKACB PRKAR2A
PRKCA PRKCB PRKCD PRKCE PRKCI PRKCQ PRKCZ PRKD1 PRKD2 PRKG1 PSKH1 PTK2 PTK2B PTK6 PTK7 PTPN1 PTPN11 PTPRF PTPRG RAF1 RET RIPK1 RIPK2 RIPK3 ROR2
ROS1 RPS6KA2 RPS6KA3 RPS6KA4 RPS6KA5 RPS6KB1 RYK SFN SGK1 SGK2 SGK3 SH2B2 SHC1 SHC3 SIK1 SIK2 SIK3 SLK SMAD3 SOCS1 SOCS3 SORBS1 SPEG SRC SRMS
SRPK2 STAT1 STAT3 STAT5A STAT5B STK11 STK24 STK25 STK26 STK3 STK32B STK38 STK38L STK4 STRADA SYK TBC1D1 TBC1D4 TEC TEK TEX14 TGFBR1 TGFBR2 TIE1 TMEM17
TNK2 TRIB1 TRIB3 TRIM21 TRIO TTBK1 TTBK2 TTN TXK ULK2 VRK3 WNK3 YES1 YWHAB YWHAE YWHAG YWHAQ YWHAZ ZAP70

Kinase: ROR1 (ROR family WNT receptor 1)
